Organism: Homo sapiens
Source: Probes & Drugs

Targets (8):
- ALDH1A1 (aldehyde dehydrogenase 1 family member A1): biochemical pActivity 4.65
- AMPC: biochemical pActivity 5.25
- FFP: biochemical pActivity 4.35
- GAA (alpha glucosidase): biochemical pActivity 5.2
- HPGD (15-hydroxyprostaglandin dehydrogenase): biochemical pActivity 4.6
- MAPT (microtubule associated protein tau): biochemical pActivity 4.43
- NPY1R (neuropeptide Y receptor Y1): cellular pActivity 5.19
- TP53 (tumor protein p53): biochemical pActivity 7.3

Compound: PD225824
